Organism: Homo sapiens
Source: Harmonizome dataset GO Biological Process Annotations 2025
Set type: biological process
Association: gene-biological process associations from curated gene annotations
Measurement: association by literature curation

Genes (21):
ATP7A CDH15 CYP27B1 DHFR ESR1 FGF23 GCH1 GDNF HIF1A IFNG IL1B INS NPRL3 NUS1 S100A1 SCARB1 TERF2 TERT TNF VDAC2 VDR

Gene list: positive regulation of monooxygenase activity
Any process that activates or increases the activity of a monooxygenase. (Gene Ontology, GO_0032770)
Link: http://amigo.geneontology.org/amigo/term/GO:0032770
